Transcription factor: ZBTB18 (zinc finger and BTB domain containing 18)
Species: Homo sapiens
Database: ChEA3 tissue library, heart
Content: genes co-expressed with the factor in samples of this tissue

Co-expressed genes (300):
NUDT19, TSNAX, SS18L1, UBA5, THAP5, PSMD12, DCUN1D4, TMEM116, PTGR3, HECA, PPP6C, FNTA, NAAA, ZBTB40, TMEM150C, KIAA0232, USPL1, RRP8, RBL2, GIMAP2, NRDC, PLD6, SLC33A1, CLIP1, HYAL1,
TAF8, SECISBP2L, ABCA8, SANBR, LPIN1, TMED5, USP54, KLHL33, CASP10, GOLGA8N, INIP, GFM2, TTC19, KDM1B, KLF11, DHODH, MANSC1, SAR1B, ZMAT1, RNF157, GFM1, FAM177A1, THEM4, ZNF440, MRPS23,
TINF2, POC1B, EGLN1, SGK3, EPS15L1, ST7L, FAM111A, ALDH6A1, TRPV1, CILK1, NRDE2, MARCHF8, PER1, KPNA4, TCAIM, VTI1A, RBMXL1, METTL2B, TRIM66, COQ7, ZFP91, PTGES3L, SQOR, THADA, ZYG11B,
ADARB1, TEK, ASB8, SESN1, KPNA3, BTN3A1, TRIQK, SLC51A, CIPC, TMEM68, NT5DC3, RP11-80H18.3, ZNF100, ZBTB43, MTMR10, ASB7, TMEM100, AP1G1, CEP63, SMCR8, PKN1, C1orf216, ZNF677, EYS, NUDT12,
NFU1, GARRE1, KHDC4, DPP8, ORC4, ZNF585A, CHIC1, WIPF1, RCOR3, SUN1, MRI1, ATXN7, FLI1, SPAST, HIF1AN, RPS6KA5, GALK2, USP19, CEP76, FAM241A, ZNF83, NDRG3, SLC25A46, TAPT1, SSH2,
TYW5, ACAP2, P2RX3, SLC35E3, SMU1, LYRM7, PRKD3, OSBPL1A, FCHO2, MRPL48, NNT, SMAP2, CDH15, FGL2, CD40, ZNF439, DCAF16, MMGT1, REXO1L1P, RASSF3, TENM1, PEX13, LMBRD1, LRMDA, FBXO3,
CCSER2, DSTYK, ATP8A1, IKZF5, SATB1, EIF4E3, ABCA5, LRSAM1, PHYHD1, NAA30, RBFOX1, TRMT13, PCNT, MPHOSPH8, MRM3, SORT1, RFLNB, CASP8, FBXL17, ZNF556, SOS2, ZNF320, SGCB, REL, NR1D2,
CUL4A, BMP8B, CPEB3, MRPL44, HERPUD2, NABP2, SLC41A3, EMC4, BRAF, AP003068.18, AMDHD1, GLE1, SLC38A11, ZNF253, PPP2R3A, FAM120A, UBR3, CIROZ, ANKMY1, CYCS, GSG1, FBXL3, MPZL3, ATP5PD, PRP4K,
KCTD9, RBM18, EXOC8, SPINK9, FOXRED1, NTRK3, PHF10, CCDC125, KIF5B, NIBAN3, CLDN12, GZF1, ACBD7, BRPF1, USP38, FAABTP, USP13, PPP2R5C, LRRC2, ATP10B, APOOL, SDCCAG8, SLAIN2, FRMPD1, PGAP4,
PSTPIP1, PPP3CB, CD58, NFATC2IP, MED21, KLHL31, C12orf76, PLEKHF2, NFKBIB, TSPAN19, ZNF544, RP11-526A4.1, RP11-386I23.1, CC2D1A, ZSWIM1, SLC7A14, NDUFS1, PKD1L2, WSCD1, MYORG, TATDN3, ZNF566, IL7R, RPAP2, FASTKD5,
NR3C2, FAM76A, WIPI1, TBC1D4, MROH8, PROSER3, RIMKLBP2, NPAT, NQO2, LYRM1, CNBD2, RP3-499B10.3, TMEM170B, KLHDC10, TMX4, SOX6, MUC20P1, PRDM7, CFAP46, HMGB1P8, MS4A4E, SYPL1, DYNC2LI1, VTI1B, SCPEP1,
CXCL16, CEP135, PLEKHA2, UBE2D4, PABIR1, GPN2, SETD7, TMEM138, ZNF687, CFAP74, RP11-484L7.2, WWP1, PPP1CB, GNPDA2, RAB30, HEATR5A, GPR155, FASTKD2, MTBP, LRTOMT, SLC16A2, BICRAL, KTN1, GALR1, USP33
